# Gucy2c

Organism: Mus musculus
Source: miEAA, miRTarBase mature

microRNAs (2):
- mmu-miR-3065-5p
- mmu-miR-3097-3p
